Obsessive-Compulsive Disorder
Homo sapiens, DisGeNET, curated associations

UMLS: C0028768
Class: Mental or Behavioral Dysfunction

Associated genes (6):
- SLC6A4 (solute carrier family 6 member 4): score 0.60; CTD, GENOMICS_ENGLAND; 2 papers
- HTR2A (5-hydroxytryptamine receptor 2A): score 0.40; CTD; 1 papers
- HOXB8 (homeobox B8): score 0.32; CTD; 1 papers
- SLITRK5 (SLIT and NTRK like family member 5): score 0.32; CTD; 1 papers
- CCKBR (cholecystokinin B receptor): score 0.30; CTD; 1 papers
- HTR1D (5-hydroxytryptamine receptor 1D): score 0.30; CTD; 1 papers
